APH1A
Homo sapiens, miEAA, NPInter mature

microRNAs (117):
hsa-miR-10b-3p, hsa-miR-1184, hsa-miR-1207-3p, hsa-miR-1283, hsa-miR-1289, hsa-miR-1301-3p, hsa-miR-1321, hsa-miR-134-5p, hsa-miR-136-3p, hsa-miR-140-3p, hsa-miR-143-3p, hsa-miR-1470, hsa-miR-148a-3p, hsa-miR-151a-3p, hsa-miR-151b, hsa-miR-15b-5p, hsa-miR-16-1-3p, hsa-miR-185-3p, hsa-miR-186-3p, hsa-miR-187-3p, hsa-miR-1910-5p, hsa-miR-1915-3p, hsa-miR-195-3p, hsa-miR-196b-3p, hsa-miR-197-3p,
hsa-miR-199a-5p, hsa-miR-199b-5p, hsa-miR-200b-5p, hsa-miR-200c-3p, hsa-miR-216a-3p, hsa-miR-219a-5p, hsa-miR-223-3p, hsa-miR-2278, hsa-miR-24-2-5p, hsa-miR-27b-3p, hsa-miR-299-3p, hsa-miR-3065-3p, hsa-miR-3118, hsa-miR-3123, hsa-miR-3127-5p, hsa-miR-3129-5p, hsa-miR-3131, hsa-miR-3132, hsa-miR-3138, hsa-miR-3157-5p, hsa-miR-3166, hsa-miR-3171, hsa-miR-3173-3p, hsa-miR-3186-3p, hsa-miR-3190-5p,
hsa-miR-3194-5p, hsa-miR-3202, hsa-miR-330-3p, hsa-miR-342-3p, hsa-miR-345-5p, hsa-miR-34a-3p, hsa-miR-34c-3p, hsa-miR-362-5p, hsa-miR-363-3p, hsa-miR-3681-3p, hsa-miR-370-3p, hsa-miR-412-3p, hsa-miR-423-5p, hsa-miR-424-5p, hsa-miR-4264, hsa-miR-4265, hsa-miR-4267, hsa-miR-4269, hsa-miR-4271, hsa-miR-429, hsa-miR-4290, hsa-miR-4296, hsa-miR-4306, hsa-miR-4314, hsa-miR-4322,
hsa-miR-449a, hsa-miR-449b-3p, hsa-miR-450b-3p, hsa-miR-455-3p, hsa-miR-4644, hsa-miR-4770, hsa-miR-485-3p, hsa-miR-491-3p, hsa-miR-497-3p, hsa-miR-500b-5p, hsa-miR-503-3p, hsa-miR-509-3-5p, hsa-miR-509-3p, hsa-miR-510-5p, hsa-miR-512-3p, hsa-miR-516b-3p, hsa-miR-519a-3p, hsa-miR-519b-3p, hsa-miR-519c-3p, hsa-miR-520d-3p, hsa-miR-524-3p, hsa-miR-532-3p, hsa-miR-548c-3p, hsa-miR-606, hsa-miR-6088,
hsa-miR-611, hsa-miR-615-3p, hsa-miR-627-5p, hsa-miR-635, hsa-miR-638, hsa-miR-6884-5p, hsa-miR-6893-3p, hsa-miR-761, hsa-miR-769-3p, hsa-miR-888-3p, hsa-miR-892b, hsa-miR-924, hsa-miR-92a-1-5p, hsa-miR-92a-2-5p, hsa-miR-934, hsa-miR-940, hsa-miR-98-5p
